microRNA set: N-acylethanolamine metabolic process
Species: Homo sapiens
Database: miEAA, miRPathDB GO Biological process mature

microRNAs (3):
- hsa-miR-3170
- hsa-miR-3658
- hsa-miR-6855-5p
